Organism: Saccharomyces cerevisiae
Source: TFLink, small-scale evidence

Targets (4):
- CDC20 (ubiquitin-protein transferase activating protein CDC20): array technology,array technology/partial DNA sequence identification by hybridization,chromatin immunoprecipitation assay,full identification by RNA sequencing,northern blot [Yeastract]; PMID 12464633, 16880382, 28916784, 24170807, 22056777, 20385087
- MCM3 (MCM DNA helicase complex subunit MCM3): array technology,array technology/partial DNA sequence identification by hybridization,chromatin immunoprecipitation array,chromatin immunoprecipitation assay,electrophoretic mobility shift assay,full identification by RNA sequencing,nuclease assay [Yeastract]; PMID 24714560, 12464633, 15343339, 16880382, 28916784, 24170807 and 1 more
- SPO12 (Spo12p): array technology,chromatin immunoprecipitation array,electrophoretic mobility shift assay,full identification by RNA sequencing [Yeastract]; PMID 12464632, 12464633, 15343339, 28916784, 24170807, 20385087
- SWI4 (SBF complex DNA-binding subunit SWI4): array technology,full identification by RNA sequencing,nuclease assay [Yeastract]; PMID 24170807, 12464633, 28916784

Transcription factor: YOX1 (Yox1p)
